TG(18:3(6Z,9Z,12Z)/22:1(13Z)/20:4(8Z,11Z,14Z,17Z))
Homo sapiens, Harmonizome dataset HMDB Metabolites of Enzymes

Link: http://www.hmdb.ca/metabolites/HMDB53036
Set type: metabolite
Association: protein-metabolite associations by manual literature curation
Measurement: association by literature curation

Genes (34):
- APOA1 (apolipoprotein A1)
- APOA4 (apolipoprotein A4)
- APOA5 (apolipoprotein A5)
- APOB (apolipoprotein B)
- APOC3 (apolipoprotein C3)
- APOE (apolipoprotein E)
- CD36 (CD36 molecule (CD36 blood group))
- CEL (carboxyl ester lipase)
- CES1 (carboxylesterase 1)
- CETP (cholesteryl ester transfer protein)
- CPT1A (carnitine palmitoyltransferase 1A)
- CPT1B (carnitine palmitoyltransferase 1B)
- CPT2 (carnitine palmitoyltransferase 2)
- DGAT1 (diacylglycerol O-acyltransferase 1)
- DGAT2 (diacylglycerol O-acyltransferase 2)
- LIPA (lipase A, lysosomal acid type)
- LIPC (lipase C, hepatic type)
- LIPE (lipase E, hormone sensitive type)
- LIPF (lipase F, gastric type)
- LIPG (lipase G, endothelial type)
- LPL (lipoprotein lipase)
- MGLL (monoglyceride lipase)
- MOGAT1 (monoacylglycerol O-acyltransferase 1)
- MOGAT2 (monoacylglycerol O-acyltransferase 2)
- MOGAT3 (monoacylglycerol O-acyltransferase 3)
- MTTP (microsomal triglyceride transfer protein)
- P4HB (prolyl 4-hydroxylase subunit beta)
- PLB1 (phospholipase B1)
- PNLIP (pancreatic lipase)
- PNLIPRP1 (pancreatic lipase related protein 1)
- PNLIPRP2 (pancreatic lipase related protein 2 (gene/pseudogene))
- PNPLA3 (patatin like domain 3, 1-acylglycerol-3-phosphate O-acyltransferase)
- PNPLA4 (patatin like domain 4, phospholipase and triacylglycerol lipase)
- SLC27A1 (solute carrier family 27 member 1)
